# gga-miR-1590

Organism: Gallus gallus
Source: miRDB v6.0
Method: targets predicted by MirTarget, scored from 50 to 100; a score above 80 is most likely real

Predicted targets, score 80 to 90 (35):
ADPRHL2, ANP32A, ARL4C, ATRX, BCL11A, CD82, CELF1, CLDN34, CTNNA3, DHX36, EIF2AK3, EIF4E3, FAT4, FKBP6, GPR12, HSBP1L1, MAP2K5, MAP3K7CL, NCF4, NUDT13, NYX, PTDSS2, SCAMP4, SH3D19, SHISA6,
SLC1A7, SLIT2, SMARCA2, SOGA1, TIGD5, TMEM74, UBE3A, UCHL5, VSNL1, YWHAZ

Predicted targets, score 90 to 100 (7):
FBXW5, GAB2, HELQ, MAPK14, MNT, NDUFS4, NXNL1

Transcript models since retired from RefSeq, score 80 or more (18):
XM_004938375 XM_004942023 XM_004942024 XM_004942027 XM_015275434 XM_015275435 XM_015275687 XM_015276666 XM_015277515 XM_015277516 XM_015277771 XM_015278625 XM_015285351 XM_015285356 XM_015288236 XM_015289359 XM_015299566 XM_015299571
